Transcription factor: ZNF184 (zinc finger protein 184)
Species: Homo sapiens
Database: ChEA3 tissue library, hematopoietic
Content: genes co-expressed with the factor in samples of this tissue

Co-expressed genes (300):
RPL7AP61, GPATCH11P1, VWA5B2, RP11-302B13.1, RP11-622A1.1, PRSS48, PSMD10P1, SLC25A5P1, AC110754.3, RP11-504P24.5, CTC-498M16.3, CTB-133G6.1, ARPP21, RPS27P26, RP1-224A6.8, AC140076.1, KB-1410C5.4, THOC2, CDAN1, RCHY1, ZNF28, ZEB2P1, MMP28, MYLIP, PSMB3P2,
INSIG2, EZH2P1, RP11-302B13.5, RIMKLBP2, NF1P10, ESS2, MCCC1, RP13-128O4.3, PDSS1P2, NAPB, RP11-65E22.2, LYSMD3, NPAT, SLC22A5, BTBD7, ZNF775, THAP12, SH2D4B, ANG, B3GLCT, RP11-403N16.5, MIR1199, MEGF11, WBP2NL, UBN2,
GPR34, RPL23AP96, TARS3, AK6P2, FXR1, RPL31P3, BOD1L1, RP11-169K17.2, LILRA2, SNRPFP2, RP11-402J7.2, ST20, TBC1D15, RPL23AP16, FANCF, AC111155.1, PLEKHA5, KB-1582A10.1, RP11-346C16.1, ANKRD10, NASP, NCAPGP2, SLC39A9, NUDT13, TSC2,
RP2, BOLA1, CIBAR1, RP11-325O24.1, TTC32, RP4-777O23.3, RP11-108B14.4, ADAM20, PIK3R3, MTHFD1P1, DGCR8, PHF14, RP11-963H1.1, CD38, THAP12P1, RNASEH2B, ACBD3, ATP6V0E2, ASPHD1, H2AZP3, RPS7P5, PRSS45P, AKR7A2, CYFIP2, MAF,
RP11-485C11.1, ZDHHC22, CSTF3, UBE2V1, MYCBP2, ANKH, IFT74, RP11-681L4.1, RPSAP26, TWF2, RP11-278C7.1, ELOCP3, HDHD3, AC100821.1, TRAF6, RAB6C, PXMP2, RP11-29H23.5, CCDC112, MIP, ARPC1A, IGHV5-78, CD59, ZNF750, RP11-97O12.3,
SLC35D1, CYCSP32, DNAJC2, CTD-2207O23.3, GPKOW, PUDPP1, MRPL3, ACADM, CTD-2062A1.2, NEIL2, MARK3, RPL39P, ASNSP3, PLA2G15, HECTD4, RP11-408I18.9, ABLIM2, RP11-157G21.2, GALR3, KAT6A, ADHFE1, MRPL48, ZFAND6, BAZ1B, H3P12,
HLA-DMB, KIAA1143, ZAN, RPL34P26, MRPS31, THAP12P7, PECAM1, MRPL30, MED24, NR6A1, PRKD2, MICU3, RPL21P108, RBFOX2, GGPS1, EXOC1, POGLUT2, CTNNAL1, MAP4K5, AC141586.5, PARP4P2, FAM171B, SNX12, AC006499.6, DDX18,
DCLK3, NXF3, CTC-431G16.3, CADPS2, DIS3L, AC002398.9, NOL3, SUSD3, RP11-385D13.1, RP5-1189B24.1, MRPS14, COPG2, RP3-509L4.3, RP11-157L3.11, LEPROTL1, PTRH2, ZNF451, PAG1, PKHD1, RP5-1041C10.3, BP-2171C21.2, HMCES, RP11-688H10.1, YWHAZP7, RP11-334E6.4,
MOSMO, WDFY2, ACAA1, PRKCI, DCST1, SBNO1, VPREB3, GRPEL2P2, PLCL1, MCTP2, ING1, RBM12B, TPT1P14, C1QBPP1, ARID3B, ZNF322P1, RP1-212G6.4, ESD, FKBP1AP3, TAFA4, SNX13, SNTG2, REDIC1, CTB-161M19.1, PAPOLG,
NRXN3, TMEM256-PLSCR3, HMGB1P30, AL592183.1, EEF1A1P42, RP11-318A15.7, SNX19P3, AC092646.1, RPL7AP28, STK32B, AC004980.7, NUCB2, TSR1, PCMTD1, HEATR1, RP11-131M6.1, STX17, CD226, HSPE1P8, CLPP, DGCR5, DNAAF11, ACTG1P3, BTBD1, AC092835.2,
RPL36P20, ANKRD20A18P, SOS2, FAM8A5P, SLC25A51P2, ACTL11P, AKAP12, POU2F1, HAUS5, SPINK8, CHTF8, TRIM16, RTN4, USP48, HRC, RP11-305B6.1, AGAP6, MDM4, GFRAL, WDR95P, ZNF284, HMGB1P7, ANTXRLP1, CDY18P, AC016700.4,
ERO1B, COL8A2, UTP14C, AP003419.11, KARS1P3, ALG2, TRBV6-6, ATP5MGP4, TFCP2L1, PIGCP1, CNOT7, LARP4B, PSMB3, FLI1, FSBP, TTLL3, MMP17, SELENOF, SMIM22, RP1-241P17.7, PYY2, EZH2, RSU1P3, AC093642.5, DNAJC3
